VC1
Caenorhabditis elegans, WormBase anatomy annotations

Hermaphrodite specific ventral cord motor neuron innervates vulval muscles and ventral body muscles

Identifier: WBbt:0004621
Parent terms: is a VC neuron

Genes expressed here (16):
- lin-41 (Protein lin-41): WBPaper00061922
- cho-1 (High-affinity choline transporter 1): WBPaper00049020 | enriched, WBPaper00066550
- vab-7 (Homeobox protein vab-7): WBPaper00005153; WBPaper00060123 | enriched, WBPaper00061651; WBPaper00065841; WBPaper00066550
- ida-1 (Receptor-type tyrosine-protein phosphatase-like ida-1): WBPaper00013484 | enriched, WBPaper00061651; WBPaper00065841
- unc-4 (Homeobox protein unc-4): WBPaper00060123 | enriched, WBPaper00061651; WBPaper00065841
- lin-11 (Protein lin-11): WBPaper00029005; WBPaper00044409; WBPaper00060123 | enriched, WBPaper00061651; WBPaper00065841; WBPaper00066550
- exc-7 (RRM domain-containing protein): WBPaper00058767 | enriched, WBPaper00061651; WBPaper00066550
- coq-8 (Atypical kinase coq-8, mitochondrial): WBPaper00027036
- unc-62 (Homeobox protein unc-62): WBPaper00060123 | enriched, WBPaper00061651; WBPaper00065841; WBPaper00066550
- cdh-3 (Cadherin-3): WBPaper00002636
- dsh-1 (DiSHevelled related): WBPaper00040178
- unc-17 (Vesicular acetylcholine transporter unc-17): WBPaper00049020 | enriched, WBPaper00065841
- vang-1 (Vang-like protein): WBPaper00040178
- lin-39 (Homeobox protein lin-39): WBPaper00060123; WBPaper00062521 | enriched, WBPaper00061651; WBPaper00065841; WBPaper00066550
- pag-3 (Zinc finger protein GFI1 homolog pag-3): WBPaper00005229
- prkl-1 (LIM zinc-binding domain-containing protein): WBPaper00040178 | enriched, WBPaper00065841

Genes expressed here: WBPaper00060123 (18):
- ceh-100 (Homeobox domain-containing protein)
- ceh-13 (Homeobox protein ceh-13)
- ceh-20 (Homeobox protein ceh-20)
- ceh-21 (Homeobox protein ceh-21)
- ceh-30 (Homeobox protein ceh-30)
- ceh-38 (Homeobox protein ceh-38;One cut domain family member)
- ceh-39 (Homeobox protein ceh-39)
- ceh-41 (Homeobox domain-containing protein)
- ceh-44 (Homeobox protein cut-like ceh-44)
- ceh-48 (One cut domain family member)
- ceh-58 (Homeobox domain-containing protein)
- ceh-74 (Homeobox domain-containing protein)
- ceh-82 (Homeobox domain-containing protein)
- ceh-88 (Homeobox domain-containing protein)
- ceh-89 (Homeodomain-only protein)
- mab-5 (Homeobox protein mab-5)
- nsy-7 (Transcription factor nsy-7)
- zag-1 (Zinc finger E-box-binding homeobox protein zag-1)

Genes expressed here: enriched, WBPaper00061651; WBPaper00065841; WBPaper00066550 (28):
- ben-1 (Tubulin beta chain)
- C01H6.3 (C2H2-type domain-containing protein)
- C06E7.2 (uncharacterized protein)
- clhm-1 (Calcium homeostasis modulator protein)
- egl-18 (Putative transcription factor egl-18)
- F13E9.11 (uncharacterized protein)
- F40F8.5 (Filaggrin-like;uncharacterized protein)
- F44E2.10 (Malectin domain-containing protein)
- flp-2 (SPREPIRF-amide)
- flp-28 (FMRF-Like Peptide)
- flp-3 (TPLGTMRF-amide)
- flp-6 (QQDSEVEREMM)
- flp-9 (KPSFVRF-amide 2)
- fmi-1 (Cadherin EGF LAG seven-pass G-type receptor fmi-1)
- lgc-58 (Ligand-Gated ion Channel)
- M176.5 (Venom protein)
- nlp-13 (Neuropeptide-Like Protein)
- nlp-6 (Neuropeptide-Like Protein)
- nlp-63 (Neuropeptide-Like Protein)
- nssp-24 (Neuropeptide-Like Protein)
- nssp-8 (Neuropeptide-Like Protein)
- pugs-6 (BPTI/Kunitz inhibitor domain-containing protein)
- rgs-2 (RGS domain-containing protein;Regulator of G-protein signaling rgs-2)
- shk-1 (Potassium voltage-gated channel protein shk-1)
- slo-2 (RCK N-terminal domain-containing protein)
- snf-1 (Sodium: Neurotransmitter symporter Family)
- sptf-1 (Specificity protein transcription factor 1)
- tlp-1 (Zinc finger protein tlp-1)

Genes expressed here: enriched, WBPaper00061651; WBPaper00065841 (11):
F44F4.15, F55C10.5, cah-1, npr-27, nssp-19, tts-2, ugt-50, T05D4.2, T13H5.1, gopc-1, nrsn-1

Genes expressed here: enriched, WBPaper00061651 (32):
- C34F6.10 (Fibronectin type-III domain-containing protein)
- C50F4.6 (Cold-shock protein)
- cka-2 (Choline kinase A2)
- cope-1 (Coatomer subunit epsilon)
- ctc-2
- egl-30 (Guanine nucleotide-binding protein subunit alpha)
- F07H5.3 (pseudo)
- F44E5.4 (Heat shock protein 70)
- F44E5.5 (Heat shock protein 70)
- F53C3.4 (CX domain-containing protein)
- gpc-2 (G protein gamma domain-containing protein)
- hil-3 (Histone H1.3)
- his-41 (putative histone H2B 3)
- his-62 (putative histone H2B 4)
- hrpa-1 (Heterogeneous nuclear ribonucleoprotein A1)
- irg-2 (Protein irg-2)
- linc-7 (ncRNA)
- M163.9 (LEMD2)
- mtpn-1 (ANK_REP_REGION domain-containing protein)
- nurf-1 (Bromo domain-containing protein;Bromodomain-containing protein;DDT domain-containing protein;Nucleosome-remodeling factor subunit NURF301;Nucleosome-remodeling factor subunit NURF301-like)
- pcbd-1 (Putative pterin-4-alpha-carbinolamine dehydratase)
- pgal-1 (putative peptidyl-alpha-hydroxyglycine alpha-amidating lyase pgal-1)
- R06C1.4 (RRM domain-containing protein)
- rplp-1 (Large ribosomal subunit protein P1)
- sbt-1 (Neuroendocrine protein 7B2)
- sec-62 (Translocation protein SEC62)
- twf-2 (Twinfilin)
- vha-2 (V-type proton ATPase 16 kDa proteolipid subunit c 3)
- Y41D4A.4 (Transmembrane 9 superfamily member)
- Y57G11C.22 (PRKCA-binding protein)
- Y97E10C.1 (uncharacterized protein)
- ZC21.10 (Rieske domain-containing protein)

Genes expressed here: enriched, WBPaper00061651; WBPaper00066550 (24):
- C14A11.5 (Death domain-containing protein)
- C49G7.10 (Anoctamin;Glycosyltransferase family 92 protein)
- chdp-1 (Calponin homology domain-containing protein)
- F43C9.2 (Calmodulin;EF-hand domain-containing protein)
- F52A8.1 (DUF2650 domain-containing protein)
- his-35 (Histone H2A)
- ilys-4 (lysozyme)
- K09F6.13 (Nuclear receptor domain-containing protein)
- pod-1 (Coronin-7)
- ret-1 (Reticulon-like protein)
- rilp-1 (RILP-like protein 1)
- sax-7 (Fibronectin type-III domain-containing protein;Neuroglian)
- skr-1 (Skp1-related protein)
- T02E9.5 (uncharacterized protein)
- T10B5.4 (N-acetyltransferase domain-containing protein;aralkylamine N-acetyltransferase)
- tba-1 (Tubulin alpha chain)
- tbb-2 (Tubulin beta-2 chain)
- tent-5 (polynucleotide adenylyltransferase)
- tpan-1 (Antitoxin)
- ubh-1 (Ubiquitin carboxyl-terminal hydrolase)
- unc-115 (Actin-binding lim zn-finger protein limatin involved in axon guidance)
- unc-69 (Short coiled-coil protein;Short coiled-coil protein homolog)
- unc-76 (MitMem_reg domain-containing protein;UNC-76)
- W02C12.2 (CX3C2 protein;Proteolipid protein 2)

Genes expressed here: enriched, WBPaper00065841 (263):
aakg-3, abhd-14, acr-14, acr-18, acr-19, acr-20, acs-2, agr-1, AH9.4, AH9.6, arrd-5, asp-9, atic-1, B0207.10, bar-1, C04C11.9, C05D12.7, C05E11.3, C07H4.1, C09E7.10, C09G5.13, C14A11.6, C18E3.3, C23H3.9, C29H12.6,
C31H5.5, C38C3.6, C50C3.12, C50H11.13, C54G4.5, cah-2, cah-3, cat-6, CC8.2, cca-1, CD4.1, CD4.10, CD4.8, cgr-1, ckk-1, cla-1, clc-3, clec-193, clh-2, clh-3, cls-3, cpd-2, ctbp-1, ctdh-1, cup-5,
cwn-1, cwn-2, D1005.6, D1005.8, daf-37, dbd-8, ddn-1, ddr-2, del-1, DH11.5, dhhc-2, dml-1, dmsr-4, dmsr-5, dop-1, dop-3, dop-5, dyc-1, dyrb-1, EEED8.15, efn-4, egl-23, egl-36, exp-2, F16C3.1,
F16C3.3, F16H9.6, F19C6.3, F25F8.1, F26A10.2, F36H9.7, F40G12.2, F44G4.6, F46C5.4, F46C5.7, F47D12.7, F53A2.1, F53F8.6, F55C12.16, F55C12.4, F55G11.1, fax-1, fbxa-6, feh-1, flp-18, flp-19, flp-22, flp-4, frpr-11, frpr-16,
frpr-18, gar-2, gbb-1, gcy-34, gfrl-1, glb-18, glb-20, glb-22, glb-23, glb-7, glr-1, glr-2, glr-5, gnrr-4, gon-1, gpa-14, gst-40, H09F14.1, hex-1, hizr-1, hot-9, hpo-30, idpa-2, ins-17, K02D10.3,
K06A4.2, K09E4.4, kcnl-4, kel-8, kri-1, lap-2, let-653, lgc-39, lgc-41, lgc-49, lgc-53, lgc-54, lin-17, lin-18, lon-2, lst-4, M03F8.6, M110.8, maf-1, mca-2, mgl-2, mgl-3, mlt-2, mtcl-1, mtm-6,
nca-2, ncs-5, ncs-6, neto-1, nlp-10, nlp-11, nlp-14, nlp-15, nlp-21, nlp-57, nlp-79, nmr-1, nmr-2, npr-11, npr-13, npr-14, npr-22, npr-4, npr-42, nssp-18, nssp-2, nssp-25, nssp-28, nssp-33, nssp-40,
nssp-58, nssp-66, nssp-82, odr-2, oig-1, pept-3, plr-1, plx-2, ppk-2, ptb-1, qui-1, R03D7.15, R03D7.3, R105.1, R12B2.8, R160.5, R160.6, rhgf-2, rig-5, rpy-1, sek-1, shl-1, slc-30A5, somi-1, sox-3,
sprr-1, sprr-3, sra-10, sra-11, srab-24, srsy-2, sru-26, stg-1, stg-2, sto-6, T02E1.8, T04F8.9, T06F4.1, T14G8.4, T15B7.1, T19C3.3, T19C4.5, T19D7.7, T24F1.4, T28D9.16, tag-275, ten-1, trp-2, try-13, try-4,
tsp-20, twk-23, twk-32, unc-3, unc-42, unc-49, unc-7, unc-75, unc-77, W05E10.5, Y106G6E.8, Y106G6G.2, Y106G6G.4, Y116A8A.4, Y116A8C.24, Y116F11A.6, Y18H1A.15, Y18H1A.18, Y39A1A.27, Y46D2A.1, Y53F4B.51, Y54G11A.1, Y62H9A.13, Y64G10A.2, Y67D8C.9,
Y69A2AR.14, Y69H2.17, Y73B6BL.270, Y77E11A.12, ZC266.1, ZC404.1, zfh-2, zig-8, ZK265.7, ZK721.3, ZK757.10, zmp-6, ztf-11

Genes expressed here: enriched, WBPaper00065841; WBPaper00066550 (72):
- B0507.8 (Protein containing ALS2cr12 (ALS2CR12) signature)
- C25B8.8 (Claudin domain-containing protein 2)
- gnrr-1 (G-protein coupled receptors family 1 profile domain-containing protein)
- cle-1 (Collagen alpha-1(XVIII) chain;Endostatin domain-containing protein;Fibronectin type-III domain-containing protein)
- sol-2 (CUB domain-containing protein)
- elt-6 (Transcription factor elt-6)
- T28B8.4 (Proteasome activator complex subunit 4)
- lgc-46 (putative ligand-gated ion channel 46)
- madd-4 (Protein madd-4)
- cam-1 (Tyrosine-protein kinase receptor cam-1)
- F07A11.5 (Ribokinase)
- K02G10.5 (Solute carrier organic anion transporter family member)
- C41A3.2 (Coiled-coil domain-containing protein)
- add-1 (Adducin-related protein 1;Class II aldolase/adducin N-terminal domain-containing protein)
- lat-1 (Latrophilin-like protein 1)
- gbb-2 (Gamma-aminobutyric acid type B receptor subunit 2)
- spch-2 (SPerm CHromatin enriched)
- gpa-6 (Guanine nucleotide-binding protein alpha-6 subunit)
- nep-2 (Neprilysin-2)
- npr-6 (G-protein coupled receptors family 1 profile domain-containing protein)
- glr-4 (GLutamate Receptor family (AMPA))
- nssp-72 (Neuropeptide-Like Protein)
- C46F2.1 (uncharacterized protein)
- nlp-99 (Neuropeptide-Like Protein)
- Y43F8C.11 (G_PROTEIN_RECEP_F1_2 domain-containing protein)
- F37B12.1 (uncharacterized protein)
- gab-1 (Gamma-aminobutyric acid receptor subunit beta)
- shw-1 (BTB domain-containing protein)
- rig-6 (Contactin rig-6)
- T21C9.11 (DUF4149 domain-containing protein)
- nssp-1 (DUF725 domain-containing protein)
- K03A1.4 (EF-hand domain-containing protein)
- tiam-1 (DH domain-containing protein)
- arrd-15 (Arrestin C-terminal-like domain-containing protein;Arrestin domain-containing protein 15)
- Y41D4B.24 (G-protein coupled receptors family 1 profile domain-containing protein)
- C50C3.5 (putative calcium-binding protein C50C3.5)
- nlp-62 (Neuropeptide)
- twk-46 (Two pore potassium channel protein sup-9)
- npr-35 (G-protein coupled receptors family 1 profile domain-containing protein)
- frpr-21 (G-protein coupled receptors family 1 profile domain-containing protein)
- F47F2.1 (cAMP-dependent protein kinase, catalytic subunit-like)
- sad-1 (Serine/threonine kinase SAD-1)
- hlh-3 (Helix-loop-helix protein 3)
- glc-4 (Glutamate-gated ChLoride channel)
- F38B6.6 (Protein O-mannosyl-transferase F38B6.6)
- mapk-15 (Mitogen-activated protein kinase 15)
- Y64G10A.7 (Multiple epidermal growth factor-like domains protein 6)
- C08D8.7 (DUF3951 domain-containing protein)
- cnnm-3 (Metal transporter cnnm-3)
- C10A4.3 (DUF975 family protein)
- acy-2 (adenylate cyclase)
- lgc-57 (Glycine receptor subunit beta-type 4)
- acs-1 (Medium-chain acyl-CoA ligase ACSF2, mitochondrial)
- mod-1 (Serotonin-gated chloride channel mod-1)
- arrd-6 (Arrestin C-terminal-like domain-containing protein)
- syd-1 (Rho GTPase-activating protein syd-1)
- taf-3 (PHD-type domain-containing protein)
- F26F12.8 (uncharacterized protein)
- mec-12 (Detyrosinated tubulin alpha-3 chain)
- egl-15 (Myoblast growth factor receptor egl-15;receptor protein-tyrosine kinase)
- paf-2 (Platelet-activating factor acetylhydrolase homolog 2)
- ZK1067.4 (Transmembrane protein 151 homolog)
- sro-1 (G-protein coupled receptors family 1 profile domain-containing protein)
- F32D8.15 (Anti-sigma factor)
- egl-46 (Transcription factor egl-46)
- glb-29 (Globin domain-containing protein)
- K07D4.4 (Neuropeptide-Like Protein)
- F10E7.9 (Amino acid permease/ SLC12A domain-containing protein)
- klp-3 (Kinesin-like protein;Kinesin-like protein klp-3)
- lgc-37 (Ligand-Gated ion Channel)
- cal-2 (EF-hand domain-containing protein)
- T01G1.2 (uncharacterized protein)

Genes expressed here: enriched, WBPaper00066550 (195):
ina-1, cpg-9, cebp-1, cmk-1, ZK154.6, DH11.2, unc-104, ZK813.4, ced-1, R74.8, F22B5.4, tram-1, cyn-5, unc-54, K07C11.7, Y53F4B.45, mfsd-6, tba-2, enu-3.1, crt-1, saeg-1, snx-27, apt-9, ile-1, nlp-9,
enol-1, zip-11, egl-9, F19C7.8, par-1, glb-19, C08G5.7, lis-1, B0457.6, cap-2, ZK524.4, mec-9, F54E4.3, gyg-1, ZK470.2, pde-4, lin-33, pygl-1, C44B11.6, ZC449.4, soc-2, H03A11.2, ncam-1, C02B10.3, T04A8.18,
dyn-1, R10E11.5, alh-12, sgt-1, C15H9.9, pac-1, gpd-2, F47D12.3, C54D10.5, toca-1, F02E11.7, mdl-1, ldh-1, F22F7.7, ZK1073.2, egl-21, ZK632.9, K10G9.2, egl-4, pdi-2, H14E04.3, gei-8, F36G3.2, gpb-1, ZK1320.13,
dct-1, pdl-1, kcnl-2, hsp-25, snt-4, act-2, unc-18, ZC247.1, lev-11, pha-1, unc-53, M7.8, trap-4, tsp-9, W03G11.4, ZC443.3, unc-11, oaz-1, nrx-1, kpc-1, F02A9.1, act-4, erp-44.1, his-72, gpd-3,
K09F6.10, C17H12.10, cab-1, tes-1, F13E6.1, gst-5, nac-3, dpsm-1, C50E3.6, flp-16, Y43F8B.1, K02F2.5, npr-23, F11D5.1, F21F3.6, ric-4, alh-1, ZK287.1, pck-1, F22F1.3, acy-1, ftt-2, ant-1.1, T19H5.4, F37C4.5,
clp-4, lgg-1, gdi-1, fkb-1, lron-3, arrd-22, rab-10, F46C5.2, lron-10, lfi-1, xbp-1, T04C9.1, ttbk-7, del-8, C11H1.7, tmyb-1, R160.2, tns-1, cah-4, Y51H4A.1, sng-1, nssp-60, nssp-70, T28D6.5, mkk-4,
rab-3, F46H5.3, lbp-9, M01H9.3, ilcr-1, F28E10.1, gpr-158, vha-19, F07H5.4, mct-4, aqp-2, tpi-1, rfip-1, zyx-1, F57B7.2, mcp-1, abts-1, acr-12, nhr-1, atat-2, tsp-7, ras-1, pghm-1, Y39E4B.6, unc-1,
tspo-1, F32B5.7, W05H12.1, dhs-17, C01G5.25, C14B4.2, baz-2, K05B2.2, F25E5.16, hrg-13, F45E1.1, Y9C12A.1, xbx-6, C54H2.4, F47B8.3, unc-14, ssr-2, F09G8.5, nanp-1, C39F7.1
